# Cerebellar atrophy

Organism: Homo sapiens
Source: Enrichr library DisGeNET
Set type: genes associated with a disease
Resource: https://www.disgenet.org

Genes (189):
ABHD12, ACO2, ACY1, ADSL, AFG3L2, ALG3, ANO10, AP4E1, AP4M1, APTX, ATAD3A, ATM, ATP13A2, ATP6AP2, ATP8A2, ATXN1, ATXN10, ATXN2, ATXN3, ATXN7, ATXN8, ATXN8OS, BCAP31, BCS1L, BEAN1,
BRAP, BRAT1, C9orf72, CACNA1A, CACNA1G, CCDC88A, CKAP2L, CLN8, CLPB, CNTNAP1, COG5, COG8, COL18A1, COL4A1, COQ2, COQ8A, COQ9, CTSD, CTSF, CYP27A1, DNAJC3, DNMT1, EEF2, ELOVL5, EMC1,
ERCC3, ERCC6, EXOSC3, FA2H, FARS2, FGF12, FKRP, FMR1, FOXRED1, FRRS1L, GBA2, GCN1, GPAA1, GRID2, GRM1, GRN, HEPACAM, HERC1, HTT, ITPR1, KCNC3, KCND3, KCNJ10, KCNN3, KIF1A,
L2HGDH, LIPT1, LY6E, MAG, MAN2B1, MAPT, MARS2, MCOLN1, MDH2, MED17, MFF, MFSD8, MME, MRE11, MVK, MYH3, NDUFA1, NDUFA11, NDUFAF1, NDUFAF2, NDUFAF3, NDUFAF4, NDUFAF5, NDUFB3, NDUFB9,
NDUFS1, NDUFS2, NDUFS3, NDUFS4, NDUFS6, NDUFV1, NDUFV2, NOP56, NUBPL, OPA1, OPA3, PAEP, PCLO, PCNA, PDYN, PEX10, PEX2, PIGN, PIK3R5, PLA2G6, PLK4, PMM2, PNKP, PNPLA6, POLG,
POLR3A, POLR3B, PPP2R2B, PRKCG, PRNP, PSEN1, PTRH2, RARS2, REEP1, RNASEH1, RNASEH2A, RNF216, RORA, SAMD9L, SCARB2, SCN2A, SCN8A, SCYL1, SEPSECS, SERAC1, SETX, SIL1, SLC33A1, SLC39A8, SLC9A6,
SNX14, SPART, SPG7, SPTAN1, SPTBN2, STT3A, STT3B, STUB1, SUMF1, SYNE1, SYT14, TBC1D20, TBCD, TBCE, TBP, TGM6, TIMMDC1, TMEM126B, TMEM240, TPP1, TRPC3, TTBK2, TTC19, TUBB4A, TWNK,
TXN2, UBA5, UCHL1, VLDLR, VPS11, VPS53, VWA3B, WDR45, WDR73, WDR81, WWOX, ZIC1, ZNF335, ZNHIT3
